positive regulation of epithelial cell apoptotic process
Rattus norvegicus, Gene Ontology annotations

Any process that activates or increases the frequency, rate or extent of epithelial cell apoptotic process.

Identifier: GO:1904037
Synonyms: positive regulation of epitheliocyte apoptotic process; up regulation of epithelial cell apoptotic process; up regulation of epitheliocyte apoptotic process; up-regulation of epithelial cell apoptotic process; up-regulation of epitheliocyte apoptotic process; upregulation of epithelial cell apoptotic process
Parent terms: is a positive regulation of apoptotic process; is a regulation of epithelial cell apoptotic process
Regulates: positively regulates epithelial cell apoptotic process
Child terms with annotated genes: positive regulation of keratinocyte apoptotic process (3); positive regulation of hepatocyte apoptotic process (2); positive regulation of podocyte apoptotic process (3); positive regulation of granulosa cell apoptotic process (2); positive regulation of type B pancreatic cell apoptotic process (7)
Aspect: biological process
Evidence codes: IEA electronic annotation; IMP mutant phenotype; ISO sequence orthology

Genes annotated directly (7):
- Arrb2 (arrestin, beta 2): involved in, IMP PMID:24719556
- Carm1 (coactivator-associated arginine methyltransferase 1): involved in, IEA; ISO
- Jak2 (Janus kinase 2): involved in, IMP PMID:22777122
- Mir222 (microRNA 222): involved in, IMP PMID:33792838
- Mtor (mechanistic target of rapamycin kinase): involved in, IMP PMID:21779001
- Sort1 (sortilin 1): involved in, IMP PMID:22555848
- Tia1 (TIA1 cytotoxic granule-associated RNA binding protein): involved in, IMP PMID:22555848

Further genes annotated to more specific terms (17):
Ppargc1a, Sfrp4, Selplg, Pla2g1b, Sirt1, Gsn, Isl1, Spop, Bad, Ager, Pias4, Capn10, Eif2s1, Pla2r1, Hdac3, Mir675, Hdac1
